Relations of Homo sapiens FBXW10 in curated interaction databases, through Pathway Commons

FBXW10 interacts with CUL5 (IntAct/BioGRID) [PMID 21145461]; DDX20 (HPRD) [PMID 12065586]; GEMIN2 (HPRD) [PMID 12065586]; GEMIN4 (HPRD) [PMID 12065586]; GEMIN5 (HPRD) [PMID 12065586]; PRKCA (HPRD) [PMID 10194441]; SMN1 (HPRD) [PMID 12065586]; SMN2 (HPRD) [PMID 12065586]; SNRPB (HPRD) [PMID 12065586]; SNRPD2 (HPRD) [PMID 12065586]; SNRPD3 (HPRD) [PMID 12065586]; STX4 (HPRD) [PMID 10194441]; STXBP2 (HPRD) [PMID 12065586]; TRIM67 (BioGRID) [PMID 36215168]; XPO1 (BioGRID) [PMID 26673895].
FBXW10 is in a complex with CUL1 (IntAct) [PMID 14681455, 15520277, 20498703]; RBX1 (IntAct) [PMID 14681455, 15520277, 20498703]; SKP1 (IntAct) [PMID 14681455, 15520277, 20498703].